PD082373
Homo sapiens, Probes & Drugs

Targets (4):
- ROCK1 (Rho associated coiled-coil containing protein kinase 1): cellular pActivity 6.6
- AKT1 (AKT serine/threonine kinase 1): biochemical pActivity 8.52
- RPS6KA1 (ribosomal protein S6 kinase A1): biochemical pActivity 6.3
- AKT2 (AKT serine/threonine kinase 2): biochemical pActivity 8.3
